Organism: Mus musculus
Source: DIANA-TarBase v9 (part 1 of 2)

Targets supported by HITS-CLIP (4939):
0610030E20Rik, 1600012H06Rik, 1600014C10Rik, 2310022A10Rik, 2510039O18Rik, 2610021A01Rik, 2700049A03Rik, 2900026A02Rik, 4833420G17Rik, 4833439L19Rik, 4921524J17Rik, 4930503L19Rik, 4930523C07Rik, 5730455P16Rik, 6030458C11Rik, 6430571L13Rik, 9430015G10Rik, 9930012K11Rik, 9930111J21Rik1, A130010J15Rik, A430033K04Rik, Aaas, Aak1, Aar2, Aars1,
Aatf, Abat, Abca1, Abca2, Abca3, Abca7, Abcb10, Abcb7, Abcb9, Abcc1, Abcc3, Abcc5, Abcd1, Abcd4, Abce1, Abcf1, Abcg1, Abcg2, Abcg3, Abhd10, Abhd12, Abhd13, Abhd17b, Abhd2, Abi1,
Abi3, Abr, Abraxas1, Abraxas2, Abtb1, Abtb2, Acad8, Acadl, Acap1, Acap2, Acbd3, Acer2, Acer3, Acly, Aco2, Acot11, Acot7, Acox3, Acp2, Acp5, Acp6, Acsl4, Acsl5, Acsl6, Acss1,
Actb, Actg2, Actr1a, Actr1b, Actr2, Actr3, Acvr1, Acvr1b, Acvr1c, Acvr2a, Adam10, Adam15, Adam1a, Adam8, Adam9, Adamts1, Adamts15, Adamts6, Adamtsl3, Adap2, Adar, Adarb1, Adck1, Adck5, Adcy1,
Adcy7, Adcyap1r1, Add1, Add2, Adgre1, Adgre4, Adgrf5, Adgrg1, Adgrl1, Adipor1, Adipor2, Adnp, Adnp2, Ado, Adora2a, Adora2b, Adra2a, Adrb2, Adsl, Aebp2, Afdn, Aff1, Aff2, Aff4, Agap1,
Agap2, Agbl5, Agfg1, Aggf1, Agl, Ago1, Ago2, Ago3, Ago4, Agpat1, Agpat3, Agpat5, Agps, Ahctf1, Ahcyl1, Ahcyl2, Ahdc1, Ahi1, Ahnak, Ahr, Ahsa1, AI593442, AI597479, AI987944, Aifm1,
Ajuba, Ak3, Ak4, Akap11, Akap13, Akap7, Akap9, Akirin1, Akirin2, Akna, Akr1a1, Akr1b10, Akr1b8, Akr1c18, Akt1s1, Alad, Alcam, Aldh16a1, Aldoa, Aldoart1, Aldoart2, Aldoc, Alg10, Alg11, Alg3,
Alg9, Alkbh4, Alkbh5, Alkbh6, Alkbh7, Alkbh8, Alms1, Alox5ap, Alpk1, Als2, Ambra1, Amer1, Amfr, Ammecr1, Amot, Ampd3, Anapc1, Anapc15-ps, Anapc4, Angptl2, Angptl4, Angptl6, Ank2, Ank3, Ankfy1,
Ankhd1, Ankib1, Ankra2, Ankrd11, Ankrd12, Ankrd13a, Ankrd13c, Ankrd17, Ankrd28, Ankrd37, Ankrd44, Ankrd49, Ankrd50, Ankrd52, Ankrd9, Anks1, Anks1b, Anln, Ano6, Ano8, Anpep, Antxr2, Anxa2, Anxa3, Anxa4,
Anxa5, Anxa7, Ap1b1, Ap1g1, Ap1m1, Ap1s2, Ap2a1, Ap2a2, Ap2b1, Ap3b1, Ap3d1, Ap3m1, Ap4e1, Ap5b1, Ap5m1, Apaf1, Apbb2, Apbb3, Apc, Apc2, Apcdd1, Apeh, Apex2, Api5, Apln,
Aplp2, Apobec3, Apobr, Apoc2l, Apool, App, Appbp2, Appl2, Aptx, Aqp4, Ar, Arap1, Arap2, Arb2a, Arc, Arel1, Arf3, Arf5, Arfgap1, Arfgef1, Arfgef2, Arhgap1, Arhgap12, Arhgap15, Arhgap17,
Arhgap21, Arhgap30, Arhgap32, Arhgap35, Arhgap39, Arhgap4, Arhgap45, Arhgap5, Arhgap9, Arhgdia, Arhgdib, Arhgef11, Arhgef12, Arhgef2, Arhgef3, Arhgef39, Arhgef6, Arid1a, Arid1b, Arid2, Arid3a, Arid3b, Arid4a, Arid4b, Arid5b,
Arih1, Arih2, Ark2c, Ark2n, Arl10, Arl14ep, Arl2, Arl5a, Arl5b, Arl6ip1, Arl6ip5, Arl6ip6, Arl8a, Armc8, Arnt, Arpc1a, Arpc2, Arpc3, Arpc4, Arpc5l, Arpp19, Arpp21, Arrb1, Arrdc1, Arsb,
Asah1, Asap1, Asb3, Asb6, Asb7, Asb8, Ascc3, Ascl2, Asf1a, Asf1b, Ash1l, Asic1, Asns, Asnsd1, Asph, Aspm, Aste1, Asxl1, Asxl3, Atad2, Atad2b, Atad5, Atcay, Atf2, Atf3,
Atf6, Atf6b, Atf7ip, Atg10, Atg16l1, Atg2a, Atg4b, Atg4c, Atg9a, Atic, Atl1, Atl2, Atl3, Atm, Atmin, Atosa, Atp10a, Atp11b, Atp13a1, Atp13a2, Atp13a3, Atp1a3, Atp1b2, Atp1b3, Atp2a2,
Atp2a3, Atp2b1, Atp2b2, Atp2b3, Atp2b4, Atp2c1, Atp5f1a, Atp5f1b, Atp5f1c, Atp5pb, Atp6v0d1, Atp6v0e, Atp6v1a, Atp6v1b2, Atp6v1e1, Atp6v1f, Atp6v1h, Atp7b, Atp8a1, Atp8a2, Atp8b2, Atp8b4, Atp9b, Atr, Atraid,
Atrn, Atrx, Atxn1, Atxn10, Atxn1l, Atxn2l, Atxn7, Atxn7l1, Atxn7l2, Atxn7l3, Atxn7l3b, AU022252, Auh, Aup1, Aurkb, Aven, Avl9, Axl, Azi2, Azin1, B230219D22Rik, B230307C23Rik, B2m, B3galt2, B3gat3,
B3gnt2, B4galnt1, B4galt1, B4galt3, B4galt5, B4galt6, B4galt7, B4gat1, B9d2, Babam2, Bach1, Bach2, Bag6, Bahd1, Bap1, Bard1, Baz1a, Baz1b, Baz2a, Baz2b, Bbip1, Bbs10, Bbs5, Bbx, BC005537,
Bcan, Bcap29, Bcat1, Bcat2, Bcl11a, Bcl11b, Bcl2, Bcl2a1c, Bcl2a1d, Bcl2l11, Bcl6, Bcl7a, Bcl9, Bcl9l, Bclaf1, Bcor, Bcorl1, Bcr, Bdh1, Bdp1, Bend3, Bfar, Bhlhe40, Bhlhe41, Bicra,
Birc2, Birc3, Birc6, Bkgd, Blm, Blmh, Bloc1s6, Bltp1, Bltp2, Bltp3b, Bmal1, Bmi1, Bmp2k, Bmpr1a, Bmpr2, Bmyc, Bnip2, Bnip3, Bnip3l, Bod1l, Bora, Borcs7, Bpnt2, Bptf, Brca2,
Brcc3, Brd1, Brd2, Brd3, Brd4, Brd7, Bri3bp, Brinp1, Brinp2, Brix1, Brwd1, Brwd3, Bscl2, Bsg, Bsn, Btbd19, Btbd3, Btbd7, Btbd9, Btd, Btg2, Btla, Btrc, Bub1, Bub1b,
Bud23, Bysl, Bzw1, Bzw2, C030006K11Rik, C1galt1, C2cd3, C2cd5, C3ar1, C5ar1, C9orf72, Ca2, Cab39, Cab39l, Cabin1, Cacfd1, Cacna1a, Cacna1d, Cacna2d1, Cacna2d3, Cacnb4, Cactin, Cacul1, Cacybp, Cad,
Cadm2, Cadm3, Calcrl, Cald1, Calm1, Calm2, Calm3, Caly, Camk1d, Camk2a, Camk2d, Camkk2, Caml, Camsap2, Camta1, Camta2, Cap1, Cap2, Capg, Capn2, Capn3, Capns1, Caprin1, Caprin2, Capza2,
Capzb, Card6, Carm1, Carmil2, Casc3, Casd1, Cask, Casp1, Casp2, Casp3, Casp6, Casp8ap2, Castor1, Cat, Cbfa2t2, Cbfa2t3, Cbfb, Cbl, Cblb, Cbll1, Cbln1, Cbr1, Cbr4, Cbx1, Cbx2,
Cbx4, Cbx5, Cbx6, Cc2d1a, Cc2d1b, Ccar1, Ccdc127, Ccdc14, Ccdc141, Ccdc25, Ccdc50, Ccdc66, Ccdc71, Ccdc71l, Ccdc88a, Ccdc88c, Ccdc93, Ccdc97, Ccl2, Ccn2, Ccna2, Ccnc, Ccnd1, Ccnd2, Ccnd3,
Ccne2, Ccnf, Ccng1, Ccng2, Ccnh, Ccni, Ccnj, Ccnl1, Ccnl2, Ccnt1, Ccnt2, Ccny, Ccr2, Ccr4, Ccr5, Ccr7, Ccr8, Ccser2, Cct2, Cct3, Cct4, Cct7, Cct8, Ccz1, Cd151,
Cd164, Cd180, Cd2, Cd200, Cd200r1, Cd226, Cd247, Cd27, Cd274, Cd28, Cd300lb, Cd37, Cd3d, Cd3e, Cd4, Cd40lg, Cd44, Cd47, Cd48, Cd5, Cd52, Cd68, Cd74, Cd79a, Cd81,
Cd82, Cd84, Cd93, Cdan1, Cdc123, Cdc14a, Cdc14b, Cdc16, Cdc20, Cdc23, Cdc25b, Cdc27, Cdc34, Cdc37, Cdc40, Cdc42se1, Cdc42se2, Cdc50a, Cdc5l, Cdc73, Cdca2, Cdca5, Cdca8, Cdh2, Cdh8,
Cdin1, Cdip1, Cdk12, Cdk13, Cdk14, Cdk16, Cdk17, Cdk18, Cdk19, Cdk2, Cdk2ap2, Cdk4, Cdk5r2, Cdk5rap1, Cdk6, Cdk7, Cdk8, Cdkn1b, Cdkn2aip, Cdr2, Cdt1, Cebpz, Cecr2, Celf1, Celf2,
Celsr1, Celsr3, Cemip2, Cend1, Cenpa, Cenpb, Cenpw, Cep120, Cep135, Cep162, Cep170, Cep192, Cep350, Cep44, Cep55, Cep57, Cep68, Cep85l, Cep97, Cerk, Cers2, Cers5, Cert1, Cfap36, Cfap97,
Cfl2, Cflar, Cggbp1, Cgnl1, Chac1, Chd2, Chd3, Chd4, Chd7, Chd8, Chd9, Chek1, Cherp, Chgb, Chic2, Chid1, Chka, Chkb, Chl1, Chm, Chml, Chmp1b2, Chmp2b, Chmp7, Chordc1,
Chpf, Chrm3, Chrnb2, Chst14, Chsy1, Chuk, Ciao2a, Ciapin1, Cibar1, Cinp, Cisd2, Cish, Cit, Ciz1, Ckap4, Ckap5, Cklf, Cks1b, Clasp1, Clasp2, Clcf1, Clcn3, Clcn5, Cldn12, Clec16a,
Clec2d, Clic1, Clint1, Clip1, Clip3, Clk1, Clk2, Clk4, Cln3, Cln8, Clptm1, Clptm1l, Clpx, Clstn1, Clta, Cltb, Cltc, Cluh, Cmah, Cmas, Cmip, Cmpk1, Cmtm4, Cmtm6, Cmtr1,
Cnbp, Cnep1r1, Cnih1, Cnksr2, Cnn2, Cnnm2, Cnnm3, Cnnm4, Cnot1, Cnot11, Cnot2, Cnot4, Cnot6l, Cnot7, Cnot9, Cnppd1, Cnpy2, Cnr1, Cnrip1, Cnst, Cntf, Cntn2, Cntnap1, Cntrl, Coa5,
Coa7, Cobll1, Cog1, Cog3, Cog4, Cog5, Cog7, Coil, Col18a1, Col1a1, Col4a1, Col4a2, Colec12, Commd8, Copa, Copb1, Copb2, Cope, Copg1, Copg2, Cops2, Cops3, Cops4, Cops5, Cops7a,
Copz1, Coq10b, Coro1a, Coro1c, Coro2b, Coro7, Cox10, Cox14, Cox17, Cox4i1, Cox5b-ps, Cpd, Cpe, Cpeb2, Cpeb4, Cplane1, Cplx2, Cpm, Cpne3, Cpox, Cpped1, Cpsf1, Cpsf3, Cpsf6, Cpsf7,
Cramp1, Crat, Crbn, Creb1, Crebbp, Crebl2, Crebrf, Creg1, Crem, Crim1, Crip1, Crk, Crkl, Crlf3, Crnkl1, Crtam, Crtap, Cry2, Crybg1, Crybg3, Cs, Csde1, Cse1l, Csf1, Csf1r,
Csf2rb, Csf2rb2, Csk, Csnk1a1, Csnk1d, Csnk1g1, Csnk1g2, Csnk1g3, Csnk2a1, Csnk2a2, Csnk2b, Csrnp1, Csrnp2, Csrp1, Cstf1, Ctbs, Ctcf, Ctdp1, Ctdsp2, Ctdspl, Ctdspl2, Ctla4, Ctnna1, Ctnnb1, Ctnnd1,
Ctnnd2, Ctps2, Ctr9, Ctsa, Ctsb, Ctsc, Ctsd, Ctsl, Cul1, Cul2, Cul3, Cul4a, Cul4b, Cul5, Cul7, Cux1, Cx3cl1, Cx3cr1, Cxcr4, Cxcr6, Cxxc5, Cyb561d1, Cyb5b, Cyb5r3, Cyb5r4,
Cyba, Cybc1, Cyfip2, Cyld, Cyp20a1, Cyp2s1, Cyp46a1, Cyp4f13, Cyp51, Cyria, Cyrib, Cystm1, Cyth1, Cyth2, Cyth4, Cytip, D030056L22Rik, D16Ertd472e, D17H6S53E, D430041D05Rik, D630039A03Rik, D630045J12Rik, Daam1, Dab1, Dab2,
Dad1, Dag1, Dap, Dapk1, Dapk3, Dars1, Daxx, Dazap1, Dazap2, Dbf4, Dbt, Dcaf1, Dcaf11, Dcaf15, Dcaf17, Dcaf4, Dcaf5, Dcaf7, Dcaf8, Dcakd, Dcc, Dclk1, Dclre1b, Dcp1b, Dcp2,
Dcph1, Dcps, Dctn1, Dctn4, Dctpp1, Dcun1d1, Dcun1d3, Dcun1d4, Ddc, Ddhd1, Ddi2, Ddias, Ddn, Ddost, Ddx10, Ddx17, Ddx20, Ddx21, Ddx39a, Ddx39b, Ddx3x, Ddx3y, Ddx41, Ddx42, Ddx5,
Ddx54, Ddx6, Dedd, Def6, Degs1, Dennd10, Dennd11, Dennd1b, Dennd2c, Dennd2d, Dennd4a, Dennd4b, Dennd4c, Dennd5b, Dennd6a, Dera, Desi2, Dgcr2, Dgka, Dgkd, Dgke, Dgkh, Dgkz, Dglucy, Dhcr24,
Dhdds, Dhdh, Dhfr, Dhrs1, Dhrs13, Dhx16, Dhx32, Dhx33, Dhx34, Dhx35, Dhx36, Dhx38, Dhx40, Dhx57, Dhx8, Dhx9, Diablo, Diaph2, Diaph3, Dicer1, Dio2, Dip2a, Dip2b, Dipk2a, Dkc1,
Dlat, Dlgap1, Dlgap5, Dmac2l, Dmd, Dmtf1, Dmwd, Dmxl1, Dmxl2, Dna2, Dnaaf9, Dnah8, Dnaja1, Dnaja2, Dnajb14, Dnajb2, Dnajb9, Dnajc13, Dnajc2, Dnajc27, Dnajc5, Dnajc7, Dnm1, Dnm2, Dnmbp,
Dnmt1, Dnmt3a, Dnpep, Dntt, Dock10, Dock11, Dock2, Dock3, Dock4, Dock8, Dok2, Dolk, Donson, Dop1a, Dop1b, Dot1l, Dpagt1, Dpf2, Dph6, Dpp10, Dpp3, Dpp7, Dpp8, Dpy19l1, Dpy19l4,
Dpysl4, Dpysl5, Dr1, Dram2, Drg1, Dsel, Dst, Dstn, Dtl, Dtx2, Dtx3l, Dtx4, Dusp1, Dusp10, Dusp11, Dusp16, Dusp18, Dusp2, Dusp4, Dusp5, Dusp6, Dusp7, Dvl3, Dync1h1, Dync1i2,
Dync1li2, Dync2li1, Dynll1, Dynll2, Dynlrb1, Dynlt3, Dyrk1a, Dyrk2, Dzank1, Dzip3, E2f2, E2f3, E2f4, E2f5, E2f6, Eaf1, Ebag9, Ecd, Ece1, Ecm1, Ecpas, Edc4, Edem1, Edem2, Edem3,
Edn1, Edrf1, Eea1, Eed, Eef1a1, Eef1e1, Eef2k, Eeig1, Efcab14, Efhd2, Efnb1, Efr3a, Efr3b, Eftud2, Egln1, Egln2, Egln3, Egr1, Egr2, Egr3, Ehd3, Ehd4, Ehmt1, Ei24, Eif1ad,
Eif1ax, Eif1b, Eif2a, Eif2ak3, Eif2ak4, Eif2b3, Eif2b4, Eif2b5, Eif2s1, Eif2s2, Eif2s3y, Eif3a, Eif3c, Eif3d, Eif3e, Eif3l, Eif4a2, Eif4a3, Eif4b, Eif4e2, Eif4ebp1, Eif4ebp2, Eif4enif1, Eif4g1, Eif4g2,
Eif4g3, Eif5b, Eif6, Eipr1, Elac1, Elf1, Elf2, Elf4, Elk3, Elk4, Ell2, Elmo1, Elmo2, Elmod2, Eln, Eloa, Eloc, Elovl1, Elovl4, Elovl5, Elp1, Elp2, Emb, Emc1, Eme1,
Emg1, Eml1, Eml4, Eml5, Emp1, Emp2, Emsy, Enc1, Endod1, Eno3, Enox2, Enpp1, Entpd5, Entpd7, Entrep1, Entrep3, Eogt, Eomes, Ep300, Ep400, Epb41, Epb41l1, Epb41l2, Epb41l3, Epb41l5,
Epc1, Epc2, Epdr1, Epha4, Epha7, Ephb1, Ephb2, Epn1, Eprs1, Eps15, Eps15l1, Eral1, Erbb3, Erbb4, Ercc2, Ercc3, Ercc4, Ercc6l, Erg28, Ergic1, Ergic2, Ergic3, Eri1, Eri3, Erlec1,
Erlin2, Ermp1, Ern1, Ero1a, Errfi1, Esco1, Esco2, Esd, Espl1, Esyt1, Esyt2, Etaa1, Etf1, Etfbkmt, Etl4, Etnk1, Ets1, Ets2, Etv3, Evi2, Evi2a, Ewsr1, Exo1, Exoc2, Exoc4,
Exoc5, Exoc6, Exoc6b, Exoc8, Exog, Exosc10, Exosc8, Exosc9, Ext2, Extl3, Eya3, Ezh1, Ezh2, Ezr, F2r, Faah, Fads1, Fads3, Faf1, Faf2, Faim2, Fam110b, Fam111a, Fam117b, Fam120a,
Fam120b, Fam135a, Fam168a, Fam168b, Fam169b, Fam171b, Fam199x, Fam20b, Fam222b, Fam241a, Fam3c, Fam43a, Fam53b, Fam53c, Fam76a, Fam76b, Fam78a, Fam89b, Fam8a1, Fam91a1, Fanca, Fancd2, Far1, Far2, Farp1,
Fars2, Farsb, Fasl, Fasn, Fastk, Fastkd1, Fastkd2, Fastkd3, Fat1, Fat2, Fat3, Fbf1, Fbh1, Fbrsl1, Fbxl12, Fbxl14, Fbxl16, Fbxl19, Fbxl2, Fbxl20, Fbxl3, Fbxl5, Fbxo11, Fbxo21, Fbxo25,
Fbxo28, Fbxo3, Fbxo32, Fbxo33, Fbxo38, Fbxo42, Fbxo46, Fbxo8, Fbxw11, Fbxw17, Fbxw8, Fcf1, Fcgr3, Fcho2, Fchsd1, Fchsd2, Fcsk, Fech, Fem1b, Fem1c, Fermt3, Fez2, Fezf2, Fgd4, Fgd6,
Fgf13, Fgf2, Fhip2a, Fhip2b, Ficd, Fignl1, Fignl2, Filip1l, Fkbp15, Fkbp1b, Fkrp, Fktn, Flcn, Fli1, Flii, Flna, Flrt2, Flrt3, Flt1, Fmn1, Fmnl1, Fmod, Fmr1, Fnbp1, Fnbp1l,
Fnbp4, Fndc3a, Fndc3b, Fnip2, Fntb, Fosl1, Fosl2, Foxj3, Foxk1, Foxk2, Foxm1, Foxn2, Foxn3, Foxo1, Foxo3, Foxp1, Foxp2, Fpgt, Fra10ac1, Fras1, Frg1, Frmd4a, Frmd4b, Frmd6, Frmd8,
Frrs1, Frs2, Fry, Fryl, Fstl1, Fto, Ftsj1, Fubp1, Fubp3, Fuca2, Fundc1, Fus, Fxr1, Fxr2, Fxyd5, Fyco1, Fyn, Fyttd1, Fzd3, Fzd7, Fzr1, G2e3, G3bp1, G6pc3, G6pdx,
Gab1, Gab3, Gabarap, Gabarapl1, Gabbr1, Gabbr2, Gabpb1, Gabpb2, Gabra6, Gabrb2, Gadd45gip1, Galc, Galk1, Galk2, Galns, Galnt1, Galnt12, Galnt17, Galnt2, Galnt3, Galnt4, Galr3, Gan, Ganab, Gapvd1,
Gas2l3, Gas7, Gata1, Gata3, Gatad2b, Gatm, Gbe1, Gbf1, Gbp2, Gbp2b, Gbp3, Gbp5, Gbp7, Gcat, Gclc, Gcnt1, Gde1, Gdf11, Gdi1, Gdpd5, Gdpgp1, Gemin5, Gen1, Get1, Get3,
Gfap, Gfod1, Gfpt1, Gfus, Gga3, Ggact, Ggnbp2, Ggta1, Ghitm, Gigyf1, Gimap4, Gimap6, Gimap7, Ginm1, Git1, Git2, Gja1, Gk, Gla, Gldc, Glg1, Glmn, Glod4, Glrx, Glrx2,
Glrx3, Glrx5, Gls, Gltp, Glud1, Gm20503, Gm28635, Gm35315, Gm49339, Gm49368, Gm49380, Gm49394, Gm49510, Gmeb2, Gmfb, Gmppa, Gmppb, Gna11, Gna12, Gna13, Gnai3, Gnal, Gnaq, Gnb1, Gnb2,
Gnb4, Gng5c, Gnpat, Gnpda1, Gnptab, Gns, Golga1, Golga4, Golga5, Golga7, Golgb1, Golim4, Golm1, Golph3, Golph3l, Golt1b, Gorasp2, Gosr2, Got1, Gpaa1, Gpam, Gpat4, Gpatch2, Gpatch3, Gpatch8,
Gpcpd1, Gphn, Gpi1, Gpm6a, Gpm6b, Gpn2, Gpnmb, Gpr108, Gpr132, Gpr137b, Gpr146, Gpr157, Gpr158, Gpr171, Gpr174, Gpr18, Gpr183, Gpr26, Gpr34, Gpr37l1, Gpr63, Gpr68, Gprasp1, Gprc5b, Gprin3,
Gpsm2, Gramd1a, Gramd1b, Gramd2b, Gramd4, Grap, Greb1l, Gria1, Gria2, Grik2, Grin2b, Grina, Gripap1, Grk2, Grk6, Grm3, Grm5, Grn, Grpel2, Gsap, Gse1, Gsk3b, Gsn, Gspt1, Gsr,
Gstm5, Gstp1, Gstt1, Gstz1, Gtf2a1, Gtf2a2, Gtf2f1, Gtf3a, Gtf3c2, Gtf3c3, Gtpbp2, Gtse1, Gucd1, Gucy1a1, Gucy2e, Guk1, Gusb, Gvin2, Gxylt1, Gyg1, Gys1, Gzf1, Gzmb, H13, H1f0,
H1f2, H1f5, H2-Ab1, H2-DMa, H2-Ob, H2ax, H2az2, H3c1, H3c11, H3f3b, H4c14, Hacd3, Hadh, Hadha, Hapln1, Hapstr1, Haspin, Hat1, Haus4, Haus6, Hba-a1, Hccs, Hcfc1, Hcfc2, Hcls1,
Hcn1, Hcst, Hdac3, Hdac4, Hdac7, Hdc, Hdlbp, Heatr5b, Heca, Hectd1, Hectd2, Hectd4, Heg1, Helb, Hells, Helz, Helz2, Herc1, Herc2, Herc3, Herc4, Hgs, Hic1, Hic2, Hid1,
Hif1a, Hif1an, Hif3a, Hikeshi, Hilpda, Hinfp, Hint3, Hip1, Hipk1, Hipk2, Hipk3, Hira, Hivep1, Hivep2, Hivep3, Hjurp, Hk1, Hk2, Hmbox1, Hmbs, Hmga1, Hmga1b, Hmga2, Hmgcr, Hmgcs1,
Hmgxb4, Hmmr, Hmox1, Hmox2, Hnrnpa0, Hnrnpa2b1, Hnrnpab, Hnrnpd, Hnrnph1, Hnrnpk, Hnrnpl, Hnrnpll, Hnrnpu, Hnrnpul1, Hnrnpul2, Homer1, Hook1, Hpf1, Hprt1, Hps1, Hps3, Hr, Hs1bp3, Hsd17b10, Hsd17b7,
Hsdl1, Hsdl2, Hsh2d, Hsp90ab1, Hsp90b1, Hspa2, Hspa4, Hspa4l, Hspa5, Hspa9, Hspd1, Hsph1, Htr1b, Htr2c, Htra2, Htt, Hus1, Huwe1, Hyal1, Hyal2, Hyal6, Hycc1, Hycc2, Iars1, Ibtk,
Ice1, Ice2, Icmt, Icos, Icosl, Ide, Idh1, Idh3b, Idh3g, Idnk, Ids, Idua, Ier3, Ifi204, Ifi27l2a, Ifi47, Ifih1, Ifnar1, Ifnar2, Ifng, Ifnlr1, Ifrd1, Ift25, Ift56, Ift80,
Igdcc3, Igdcc4, Igf1, Igf1r, Igf2bp3, Igf2r, Igfbp5, Igsf11, Igsf3, Igsf6, Igsf9, Igtp, Iigp1, Ik, Ikbke, Ikzf1, Ikzf4, Il10, Il10ra, Il10rb, Il12rb2, Il13, Il18rap, Il2, Il21,
Il21r, Il24, Il27ra, Il2rb, Il2rg, Il4ra, Il6ra, Il6st, Ildr2, Ilf3, Ilk, Imp4, Impa2, Impact, Impdh1, Incenp, Inf2, Inip, Inka1, Ino80, Ino80c, Ino80d, Ino80e, Inpp1, Inpp4b,
Inpp5a, Inpp5b, Inpp5d, Inpp5f, Inpp5k, Inppl1, Insig1, Insr, Ints10, Ints11, Ints2, Ints4, Ints6, Ints6l, Ints7, Ints8, Ip6k1, Ip6k2, Ipo11, Ipo5, Ipo7, Ipo8, Ipo9, Iqcb1, Iqgap1,
Iqgap2, Iqsec2, Ireb2, Irf1, Irf2, Irf2bp2, Irf2bpl, Irf3, Irf4, Irf8, Irs2, Isca2, Islr, Isoc2a, Ist1, Itch, Itga4, Itga5, Itga6, Itga7, Itgal, Itgav, Itgb1, Itgb2, Itgb3,
Itgb5, Itgb7, Itgb8, Itih5, Itk, Itm2a, Itm2b, Itm2c, Itpka, Itpkb, Itpr3, Itprid2, Itsn1, Itsn2, Ivns1abp, Iws1, Jade2, Jade3, Jag1, Jak1, Jak2, Jakmip1, Jam2, Jarid2, Jmjd1c,
Jmjd6, Jmjd7, Jmy, Jpt1, Jpt2, Jrkl, Jun, Junb, Kalrn, Kansl1l, Kansl3, Kantr, Kars1, Kat2a, Kat2b, Kat5, Kat6a, Kat6b, Kat7, Katnbl1, Kbtbd11, Kbtbd13, Kbtbd2, Kbtbd8, Kcnc1,
Kcnh1, Kcnip2, Kcnj10, Kcnj2, Kcnk5, Kcnk9, Kcnn2, Kcnn4, Kcnq5, Kctd1, Kctd10, Kctd12, Kctd16, Kctd20, Kctd21, Kctd3, Kctd5, Kctd9, Kdelr1, Kdelr2, Kdm1a, Kdm2a, Kdm2b, Kdm3a, Kdm3b,
Kdm4a, Kdm4b, Kdm5a, Kdm5b, Kdm5c, Kdm5d, Kdm6b, Kdm7a, Kdsr, Khnyn, Khsrp, Kidins220, Kif11, Kif14, Kif16b, Kif1b, Kif20b, Kif21a, Kif21b, Kif22, Kif23, Kif2a, Kif4, Kif5b, Kif5c,
Kifap3, Kifbp, Klc1, Klc4, Klf10, Klf13, Klf3, Klf6, Klf7, Klf8, Klf9, Klhdc1, Klhdc2, Klhl11, Klhl15, Klhl18, Klhl20, Klhl21, Klhl24, Klhl28, Klhl42, Klhl5, Klhl6, Klhl7, Klhl9,
Kmt2a, Kmt2c, Kmt2e, Kmt5a, Kmt5b, Kmt5c, Knl1, Knop1, Knstrn, Kntc1, Kpna1, Kpna4, Kpnb1, Kras, Kremen2, Kri1, Krit1, Krt7, Ksr1, Kti12, Ktn1, Kxd1, L1cam, L3mbtl2, L3mbtl3,
Lactb, Lair1, Lama1, Lamb1, Lamc1, Lamp1, Lamp2, Lamtor5, Lap3, Laptm5, Larp1, Larp4b, Lars2, Lasp1, Lat, Lats1, Lax1, Lbh, Lbr, Lck, Lclat1, Lcor, Lcorl, Lcp1, Lcp2,
Ldah, Ldb1, Ldha, Ldlr, Ldlrap1, Lemd3, Leng8, Letmd1, Lfng, Lgals1, Lgals3, Lgals3bp, Lgals8, Lgmn, Lgr4, Lhfpl2, Lif, Lig1, Lilrb4b, Limd1, Limd2, Limk2, Lims1, Lin37, Lin54,
Lin7c, Lingo1, Lipa, Lipe, Lipt2, Litaf, Llgl1, Lman2l, Lmbrd1, Lmbrd2, Lmnb1, Lmtk2, Lnpep, Lonp1, Lonp2, Lonrf3, Lpar6, Lpcat1, Lpcat3, Lpgat1, Lpin1, Lpin2, Lpl, Lpp, Lpxn,
Lrba, Lrch1, Lrch4, Lrfn5, Lrif1, Lrig1, Lrig2, Lrp1, Lrp8, Lrr1, Lrrc1, Lrrc14, Lrrc3, Lrrc32, Lrrc41, Lrrc42, Lrrc4c, Lrrc58, Lrrc59, Lrrc7, Lrrc8c, Lrrc8d, Lrrn2, Lrrn3, Lrwd1,
Lsm14a, Lsm2, Lsm8, Lss, Lta4h, Ltb, Ltn1, Ltv1, Luc7l2, Luc7l3, Luzp1, Lxn, Lyn, Lypla2, Lyset, Lysmd3, Lysmd4, Lyst, Lztfl1, M6pr, Macir, Maco1, Macrod1, Mad1l1, Mad2l1,
Madd, Maea, Maf, Mafg, Mag, Magt1, Malrd1, Malsu1, Malt1, Maml1, Maml3, Man1a, Man1a2, Man2a1, Man2b1, Man2c1, Manea, Maneal, Map1a, Map1b, Map1lc3b, Map2, Map2k4, Map2k7, Map3k1,
Map3k12, Map3k13, Map3k2, Map3k3, Map3k4, Map3k5, Map3k7, Map3k8, Map3k9, Map4, Map4k2, Map4k3, Map7, Map7d1, Map9, Mapk1, Mapk14, Mapk1ip1l, Mapk3, Mapk6, Mapk7, Mapk8, Mapk8ip3, Mapkap1, Mapkapk2,
Mapre1, Mapre2, Mapt, Marchf6, Marchf7, Marchf8, Marcks, Marcksl1, Marf1, Mark2, Mark3, Mark4, Mars1, Mars2, Marveld2, Mast3, Mast4, Mastl, Mat2a, Mat2b, Matcap1, Matr3, Mau2, Max, Maz,
Mbd1, Mbd2, Mbd5, Mbd6, Mbnl1, Mbnl2, Mbp, Mbtd1, Mbtps2, Mcat, Mcf2l, Mcfd2, Mcl1, Mcm10, Mcm2, Mcm3, Mcm3ap, Mcm4, Mcm5, Mcm6, Mcm7, Mcm9, Mcmbp, Mctp1, Mdc1,
Mdfic, Mdh2, Mdm2, Mdm4, Mdn1, Me2, Mecp2, Med1, Med12, Med12l, Med13, Med13l, Med14, Med16, Med20, Med28, Med4, Med6, Med7, Med8, Mef2a, Mef2c, Mef2d, Meis3, Melk,
Men1, Mepce, Met, Metap1, Mettl1, Mettl14, Mettl25, Mettl28, Mettl6, Mex3a, Mex3c, Mfap3, Mfn1, Mfsd11, Mfsd2a, Mfsd6, Mga, Mgat1, Mgat2, Mgat4a, Mgat4b, Mgat5, Mia2, Mia3, Mib1,
Mical1, Mical2, Mical3, Micall2, Mideas, Midn, Mief1, Mier1, Mier2, Mif4gd, Milr1, Mims1, Mindy1, Mindy2, Mindy3, Mink1, Minpp1, Mis18a, Mis18bp1, Mki67, Mkln1, Mknk2, Mkrn2, Mlec, Mlh1,
Mllt10, Mllt3, Mllt6, Mlx, Mlxip, Mmd, Mmgt1, Mmp11, Mms19, Mms22l, Mnt, Mob1a, Mob1b, Mob3a, Mob4, Mobp, Mocos, Mogs, Mon1a, Mon2, Morc2a, Mosmo, Mospd2, Mov10, Mpdu1,
Mpeg1, Mphosph9, Mpv17, Mpzl3, Mr1, Mrc1, Mrfap1, Mrgbp, Mroh8, Mrpl1, Mrpl19, Mrpl20, Mrpl4, Mrpl40, Mrpl44, Mrpl50, Mrpl58, Mrps16, Mrps2, Mrps6, Mrtfa, Mrtfb, Ms4a14, Ms4a4b, Msantd7,
Msh6, Msi2, Msl1, Msl2, Msmo1, Msn, Msr1, Msrb1, mt-Nd1, mt-Nd2, mt-Nd4l, mt-Nd5, Mta2, Mta3, Mtch2, Mtdh, Mterf1a, Mtf1, Mtf2, Mtfr1, Mtfr1l, Mthfd1, Mthfr, Mthfsd, Mtmr1,
Mtmr10, Mtmr12, Mtmr14, Mtmr3, Mtmr4, Mtmr6, Mtmr7, Mtmr9, Mtor, Mtpn, Mtr, Mtss1, Mtus2, Muc2, Mvd, Mxd1, Mxd3, Mxd4, Mxi1, Myadm, Myb, Myc, Mycbp, Mycbp2, Myg1

microRNA: mmu-miR-98-5p
